Organism: Rattus norvegicus
Source: miRDB v6.0
Method: targets predicted by MirTarget, scored from 50 to 100; a score above 80 is most likely real

Predicted targets, score 80 to 90 (66):
Rab11fip1 Speg Nudcd2 Fbxo5 Rab1a Ap3b1 Scnm1 Mpzl3 Cox20 Cnot4 Cdca7l Cyp4a8 Inpp5a Xkr9 Vamp1 Tbc1d9 Clec12b Ca5b Thtpa Napa Cercam Pald1 Tmem164 Mtch1 Tbck
Cacna1s Rit2 Osbp Ston1 Gpr107 Ccdc126 Zpr1 Sp1 Def8 Nptn Psat1 Txndc17 Kat7 Kcmf1 Sec22b Icmt Nudt1 Hsdl1 Ttf2 Mixl1 Cul4a Igf2bp2 Ap2m1 Mmp16 Gemin8
Pdxdc1 Wnt8b Arcn1 Clec4a1 Xylb Ap3m1 Snph Asic1 Tlr3 Tmem41a Ksr1 Fads1 Tk2 Eif4h Emc1 Mier1

Predicted targets, score 90 to 100 (44):
Abhd13 Acvr2a Adcy6 B3galt2 Bbs10 Bpifc Ccdc172 Cdc7 Elovl3 Ermp1 Exoc8 Fam234b Flot2 Frs3 Fzd1 Galnt3 Gimap9 Hdac4 Ift38 Laptm5 Lmod1 Mcpt4 Med18 Mtpn Oas1a
Oas1k Pgap2 Pip4k2a Plekhh1 Ppfia2 Prkcb Prps1 Qsox2 Rasl10b Rsbn1 Stard13 Stau2 Syt3 Tacc3 Ttc9 Txndc9 Usp49 Xpo4 Zfand5

microRNA: rno-miR-3559-5p
